Sulfur iModulon
Pseudomonas putida KT2440, iModulonDB, dataset precise321

Function: PP_3636-3639
Category: Element homeostasis
Method: independent component analysis of an RNA expression compendium
Expression variance explained: 0.11%

Member genes:
- PP_3635: putative Sulfonate ABC transporter, permease protein [Inorganic ion transport and metabolism]
- PP_3636: putative Sulfonate ABC transporter, periplasmic sulfonate-binding protein [Inorganic ion transport and metabolism]
- PP_3637: putative Sulfonate ABC transporter, ATP-binding protein [Inorganic ion transport and metabolism]
- PP_3638: putative Acyl-CoA dehydrogenase [Lipid transport and metabolism]
- PP_3639: Alkylhydroperoxidase AhpD domain protein [Post-translational modification, protein turnover, and chaperones]
